Organism: Homo sapiens
Source: Harmonizome dataset TargetScan Predicted Nonconserved microRNA Targets
Set type: microRNA
Association: target gene-microRNA associations predicted using nonconserved miRNA seed sequences
Measurement: association by computational motif search

Genes (256):
HGC6.3, NDUFB6, NETO1, ITM2B, NDUFAF5, CDH9, RAD17, BTBD8, NCKAP5, MYO7A, UBE2V2, AOC2, DNAJC25, ASCL3, AOX1, SCYL3, PTCHD4, HSPA13, ARMC10, TMEM150C, RTL3, RPL31, TENT5D, DTNA, SIGLEC5,
PPP1R21, DCAF17, ERO1A, TMEM8B, LOC730159, SECISBP2L, SP4, EXOC5, ITPRID2, RNF168, PHTF2, PRKACB, AKR1B15, TRIP13, TSHR, HYLS1, RFC5, HYDIN, PSMF1, RBM41, PRR27, ZIC1, PTPRC, CENPF, PRMT2,
RGL2, PPP1R9A, DNASE2B, ATL1, XRN1, ZNF215, KIAA0319, ZNF185, TLR7, AKR1B10, DSC3, CRLF3, TRIM5, EMC2, TRIM55, CTCFL, HPS3, ARSJ, KCMF1, KLHL36, ZDHHC15, COCH, TROAP, TCEAL8, GCNT1,
YIPF5, NUBPL, COA5, GORAB, KMO, MYH11, ADGRL4, AGK, AMDHD1, ANGPTL3, E2F6, ZNF519, CABS1, CYP3A4, THAP9, RUFY3, GLRB, ZNF382, DCP2, NANOS1, EFHC2, ZNF649, B3GNT5, TMA16, AREG,
ANKRD12, COL4A4, DELE1, BNIP3, TSBP1, ROCK1, SLCO1C1, AZIN1, ZNF813, LRFN5, RSU1, MOCS3, CFTR, GDAP1, OTOGL, SLC9D1, ANKRD50, PROS1, ZNF528, HNRNPA0, SLC43A3, BRIX1, ZNF695, SIK3, FOXL2NB,
RAD54B, TGFA, SOX1, GINS3, ATP6V1G1, KLHL4, NGEF, ATXN7, PCBD1, COL17A1, CD163L1, SH3GL3, MUC17, NALCN, FFAR4, AKAP9, ZNF587B, ELK3, DNM3, DTWD1, BDP1, XRRA1, MMUT, UTP14C, WFDC5,
LHFPL5, ZNF783, TMEM192, NAIF1, ARL13A, SPTB, GTF3C3, PCDHA1, STATH, PLAC8, SCUBE3, RALA, SMG7, RNF180, F2RL2, CELF2, LPCAT2, POC1B-GALNT4, OAS3, MTHFD2L, VASH2, GALNT4, IL10RB, ZNF181, TBC1D2B,
PLCB4, DSG2, PCLO, SIGMAR1, CUTC, ADI1, ESCO2, ARL5B, DENND5B, PHF20L1, ANK3, TPR, RASSF6, CDC14A, LONRF1, NMUR1, SLC39A6, WNT5A, SLC25A40, ALPK1, SPATA12, RPAIN, NIPBL, TSPYL1, ZNF397,
COQ10B, ZNF677, AQP4, TCOF1, PSMA8, AP4E1, HDAC9, UBE4A, PPM1A, ATP2A2, L3HYPDH, SPINDOC, RFPL2, GMNC, CLEC2D, FAM3C, MICAL3, URGCP, ARMCX3, CARD8, OSBPL3, GPR85, SCO1, A1CF, DZIP3,
MEGF10, GLRA2, SLC17A5, KRTAP1-1, CCN4, CCDC93, RBL1, CYB5R4, DARS1, SUZ12, GLYAT, USP21, CDHR3, BLOC1S6, UGDH, FCF1, SYNJ1, TRHDE, NRG1, RPUSD4, TRNT1, LIPA, COL10A1, CPED1, UBR2,
ALDH2, ORC2, SPAG1, CHN1, EVC2, ABITRAM

Set: hsa-miR-3689f
Link: http://www.targetscan.org/cgi-bin/targetscan/vert_70/targetscan.cgi?mirg=hsa-miR-3689f
